# ZNF700 (zinc finger protein 700)

Organism: Homo sapiens
Source: ChEA3 tissue library, circulatory
Content: genes co-expressed with the factor in samples of this tissue

Co-expressed genes (300):
ANAPC4, AKAP9, PARP11, CEP85L, ZNF33A, ESCO1, SREK1, ALPK1, VPS54, ZNF107, GSAP, KLKP1, ZNF518A, BOD1L1, PLG, PHF3, C2CD5, RP11-1023L17.1, GOLGB1, ZNF721, ROCK1, CYB5R4, ASH1L, CLHC1, CCNH,
GOLGA2P11, OXNAD1, CASP8AP2, ZNF776, DNAH6, SPEF2, ZMYM6, SMIM8, ZNF441, ZNF292, DMTF1, VPS13B, AKR1B15, CYP3A4, RP11-124L9.2, FER, MON2, PTPN2, PARVG, SLC5A12, BMAL1, BRWD3, ASB14, SRSF11, RP11-144O23.22,
PARP8, AGAP5, ZNF439, ZNF283, BCL2, RP11-848G14.5, ZNF470, SYK, CEP83, ARHGEF6, FRA10AC1, GNAL, GCSAML, GOLGA8N, CEP162, ATP6AP1L, PARGP1, ZNF233, TTC14, ZNF83, HRG, CCDC144BP, LYST, FMN1, UNC80,
RAD50, SHPRH, ODR4, USP15, RBAK, RMP64, CAPS2, PPP1R12A, TMC2, CRLF3, MMAA, SCG3, MARCHF1, RP11-1264N5.1, IL16, CCDC148, RP3-453I5.2, VCPIP1, ABCA5, ZNF33BP1, CFAP70, RBMS3, MTND4P7, DOCK11, REV3L,
C12orf76, GALR1, RGPD6, CCNT2, DZIP3, RP11-632K20.7, EYS, CMSS1, PGBD2, USP34, CAPN7, SEPTIN7P2, ZNF44, ZPBP2, IFT81, RP11-308D16.2, ZNF655, RP11-484L7.2, CD302, USP32P2, TIGD1, AL136097.1, OGA, NME9, PIK3CA,
ADAM28, GHR, TET1, KYNU, ALG13, N4BP2L2, GPATCH2L, CLK4, BLTP1, GOLGA8J, ENOSF1, DGCR5, AL023806.1, F5, BMS1P1, SIGLEC10, KTN1, LNPEP, NOTCH2NLA, ERVW-1, KCNB1, ZFP14, STK33, OLA1P3, HOOK3,
CCDC14, MLH3, RYR1, CEP350, NFX1, TEX35, GPRASP1, SMG1P7, ATG2B, CCDC125, BDP1, BCLAF1, ZNF37A, ZNF84, SMCHD1, TTC34, RAPGEF6, NIPBL, KIAA2012, SYNE2, CTC-493P15.2, BAZ2B, ZNF638, SLC2A11, EFCAB13,
SETX, SENP6, POLR2J2, PNISR, ZBTB37, CH17-60O17.5, ZNF670-ZNF695, NCKAP1L, RBM41, RP11-231N9.1, POLR1HASP, SERPINA1, WHAMMP2, ZNF354C, FNTA, B4GALNT2, VNN3P, MTMR7, ARID2, ZNF37BP, VMP1, RBM39, A2ML1, TRAPPC3L, CEP95,
ZNF782, DNAI4, GOLGA2P5, RP11-153M7.3, ANKRD36BP2, KDM7A, EFCAB5, KCTD9P1, LSAMP, USP33, AC007326.1, SOS2, TSPYL6, LASP1NB, PDE3B, UTS2B, TPTEP1, TET2, TC2N, RUFY3, ZNF248, RP11-453N18.1, CC2D2B, ATP8B4, ZC3H14,
RNPC3, ATXN7, RFX3, MAK, RP11-646I6.3, HLA-L, MTURN, BLOC1S6, ADGRG2, SCAF11, LINC02898, FCGR3A, MRE11, RP11-147L13.7, CLSTN2, GLCCI1, TASOR, TLR1, ODF2L, LCA5L, KMT2C, TEX9, CTD-2554C21.2, CCDC91, MKLN1,
TSHZ2, MTATP6P11, TMPRSS4, SLA, MTO1, ZEB2, PRKCB, IRAK3, RP11-526A4.1, CCDC146, ZNF280D, BMP2K, SPATA13, MS4A6E, ZNF831, CYP4V2, ZNF19, INTS6L, HELB, TUT4, RP11-274B21.1, ALG1L2, ZNF154, ANKRD20A5P, FBXO11,
NCOR1, COA1, ITK, DDHD1, QTMAN, CPLANE1, AC073333.1, GPR18, CFAP69, KANSL1L, PLEKHM3, ZNF224, SPDYE10, POLK, DICER1, MYLK3, ZNF549, ZNF605, RP11-203I2.2, C2orf92, AC008810.1, AL135745.1, NPIPB4, CCDC171, ZNF571
